SYNDROME
Homo sapiens, Enrichr library Jensen DISEASES Curated 2025

Set type: genes associated with a disease
Resource: http://diseases.jensenlab.org/

Genes (545):
MYO7A, TMEM270, RNASEH2C, LYST, SMC1A, TTC8, HYDIN, ARID1B, DOCK6, LRP2, A2ML1, MKKS, IFT43, AKT1, PTPN11, GTF2H5, PAFAH1B1, HDAC8, NXN, NF2, DNAAF2, ADRB2, DDX11, SDCCAG8, BUB1B,
RAC3, SMARCA4, CC2D2A, TBX5, MYH11, ERCC2, SLC19A2, BAZ1B, GTF2I, CEP104, GNPAT, SGO1, INPP5E, TFAP2A, RAB3GAP1, B3GLCT, SHOX, DNAH7, IFT172, STX1A, CLDN3, TYROBP, STK36, WWP1, RAB3GAP2,
KAT6B, GNAS, SBDS, LGALS7, CDKN2A, EXT2, MC1R, NF1, LAT2, LARS2, SMARCB1, DNAAF5, FOXL2, GPC3, DRC2, LRP5, SOS1, ACSL4, B9D1, KMT2D, FMR1, HPS5, DHODH, COMT, SDHB,
TCTN3, LMOD1, CLPP, HPS3, CLCF1, SIX5, NODAL, KRT5, ARID2, FGFR2, RAD21, DNAH8, RRAS, DLL4, WDR19, OTX2, SMARCE1, SDHC, GDF3, PRKAR1A, NOTCH1, DNAI1, WRN, SOX4, WDR35,
OFD1, KIAA0586, LHX1, RNASEH2A, RAB18, PIK3R1, PLG, DTNBP1, DNAAF4, KRT1, COL11A2, NCF1, TCTN2, BBS9, INSR, SMAD3, CFAP74, LZTFL1, BBS12, SOX11, IRF6, NPHP4, ADGRV1, ZMYND10, VCP,
RBPJ, EDNRB, AP3B1, HPS1, KRT6B, MAP2K1, DNAJC21, TMEM231, VPS37D, FLNA, CCDC28B, TMEM138, SMARCA2, CHRND, LOXL3, ALX4, TBX6, LRMDA, POC1B, TSC2, DNAJB13, MLXIPL, HARS2, SLC45A2, RAPSN,
FZD9, RPGRIP1L, EPG5, RSPH4A, COL11A1, COLEC10, TGFB2, CACNA1C, RPS6KA3, DISP1, POLR1D, ARHGAP31, CREBBP, SNAI2, B9D2, MSH6, EOGT, PTEN, DNAH11, NOTCH3, DDB2, IFT74, ANKRD11, PEX5, ADAR,
TBC1D24, SOS2, ABCB7, COL4A4, EMG1, NOD2, EHMT1, GLI2, GLI3, TAAR1, ZNF423, PSMB8, COL9A3, ERCC8, SOX2, ALMS1, GJB6, RSPH3, ERCC1, GTF2IRD2, NBN, FLNB, NRAS, GTF2E2, MAP2K2,
PDE6D, EFTUD2, ROR2, BLM, USH1G, AADAC, PHF21A, FZD2, BBS1, GHR, DNAH9, ORC6, SEC23B, TMEM216, ERCC4, TRIM50, CHRNG, CLDN4, MYH9, EP300, FOXJ1, OCRL, HSPG2, GJA1, ASXL1,
CPLANE1, TSC1, TXNL4A, KDM6A, FGD1, HSD17B4, ACTB, HPS6, AARS1, CASK, SATB2, KRT6A, WNT5A, HPS4, CDKN1C, ALDH3A2, TRPS1, LSM11, PTCH1, SMOC1, COLEC11, CCNO, CTNND1, RSPO2, POLR1C,
NSD1, KIF7, MED12, CDH23, IFIH1, ACTA1, CEP290, COL4A3, AANAT, EPCAM, SHH, EYA1, TYR, MITF, GRIP1, RPGR, BBS10, SPAG1, NIPBL, DNAAF1, VPS13B, GTF2IRD1, CTNND2, DNAI2, GPC4,
CCDC39, CEP41, EIF4H, DVL1, CCDC8, LZTR1, IDH1, DRC4, USH1C, HCCS, EVC2, WNT10A, BBS4, IQCB1, EBP, TMEM237, SIL1, FOXH1, IKBKG, PORCN, METTL27, POLR3A, CEP57, CDC6, WFS1,
OBSL1, IFT122, XPA, EXT1, DNAL1, XPC, CSPP1, TPM3, DVL3, BBIP1, RSPH1, CHEK2, TGFB3, PAX2, MEN1, NSUN5, MKS1, MEOX1, FGFR3, TCF4, AP3D1, HESX1, ESCO2, COL9A1, BRWD1,
SP110, CRLF1, SIX1, TCOF1, KRT16, ALX1, PEX7, TPM2, EFL1, GRHL3, UBE3A, EFNB1, TARS1, ALPL, WAS, NEK10, ARSL, COL2A1, LRRC56, SALL4, CDH1, SCN9A, NFKBIA, MID1, CDKN1B,
KRAS, PMS2, BBS5, RASA2, TP63, BLOC1S5, NME8, BRD4, MYCN, ZEB2, GAS2L2, ABHD11, ARID1A, SLC16A2, HNRNPA1, TBXAS1, PAX3, SALL1, MCIDAS, TBC1D20, BBS7, AGPS, MASP1, CENPF, HNRNPA2B1,
EDN3, RECQL4, AAAS, KRT6C, SAA2, COL4A5, NME5, KCNE5, SRP54, CNOT1, RFC2, PIK3CA, KRT17, TMEM107, RNF113A, DPF2, MYLK, ITPR1, BLOC1S3, ORC1, DCT, FRAS1, KRT14, EDA, ERCC6,
KANSL1, ARL6, WT1, DNAAF3, MPLKIP, CFAP300, BCL7B, BLOC1S6, SDHD, DRC1, STAG2, MLH3, PROKR2, LEP, FOXC2, TRIM32, SLC26A4, ELN, USH2A, OCA2, CIB2, FGF10, ZIC2, RBM8A, DCAF17,
HTR2A, CUL7, TREM2, DNAH1, MARS1, GJB2, TBL2, CRK, BRAF, IDH2, ORC4, NSDHL, SIX3, TP73, HINT1, PNPLA6, BUD23, RSPH9, LMX1B, HARS1, DICER1, YWHAE, CFAP298, KCNK9, LEMD3,
FTL, CLIP2, RIT1, HRAS, CLRN1, TRIP13, GDF6, TMCO1, MSH2, EDARADD, NDP, SLC6A4, AMMECR1, TMEM67, WNT3, C2CD3, RNASEH2B, IFT27, DNAJC30, MLH1, SMC3, POLH, WHRN, SLC29A3, SMARCC2,
SPRED1, UBA1, KCTD1, DAW1, SOX10, AHI1, WDPCP, ARL13B, EDAR, KLLN, TTC21B, RET, DCTN1, ALX3, TTC12, CARS1, CDON, EVC, RAF1, FKBP6, NPHP1, SLC24A5, ACTG2, TWNK, CHRNA1,
FBN1, PMS1, PIGA, TGIF1, HPSE2, LMNA, CEP120, SAMHD1, FGFR1, FREM2, BCS1L, CFTR, TGFBR2, MMP14, UPF3B, FGF8, CISD2, TP53, LIMK1, ACTG1, PLCH1, TBX1, SRCAP, CHD7, BBS2,
CDT1, TYRP1, TCTN1, SLITRK6, DNAH5, COL9A2, ERCC3, CCDC40, SETBP1, ADAMTS10, ERCC5, IGF2, SUFU, HOXA13, TREX1, EZH2, SAA1, PCDH15, SPECC1L, TGFBR1
